Tissue expression cluster 77: Intestine - Digestion
Homo sapiens, Human Protein Atlas

Genes (327):
TM6SF2, SLC46A3, ANPEP, SLC5A7, GNA11, MYO15B, GALR2, ADGRG7, TDP2, SULT1A1, NCR3LG1, CA13, SHPK, DQX1, DEGS2, VIL1, PLD1, INAVA, CDX1, SLC35A3, RAB8A, SPINK4, PIGR, LASP1, CES2,
PRSS36, ITGAE, SULT1A2, RAB17, CSNK1G3, MARVELD3, LTK, RNF43, CASK, NAALADL1, NSMCE4A, AKR1B10, MISP, FOXF1, RAVER2, FAM32A, ETS2, SLC67A1, MAF, TEP1, DOLPP1, LRRC31, TMEM92, ENSG00000285868, FOXD2,
ATOH1, TRABD2A, GLP2R, TPCN2, DGAT1, TMEM236, CDH17, C1QTNF12, ISX, SLC5A9, HACL1, SLC37A1, ERBB3, TLDC2, C3orf85, CAPN13, ERAP1, C1orf115, CASP5, ZNF587, OMP, FLNB, ZG16, TNFRSF11A, CGN,
FEV, FCGBP, HOXD13, TBX10, TRPM4, APPL2, RAB19, TMEM45B, CYP4F2, ABHD3, MLLT3, CHST5, ZBTB7B, CPT1A, CASP7, FSAF1, SEMA4G, BCL2L15, SULT1E1, SSTR1, MAN2A1, CDHR5, CDX2, CCL8, TMC5,
ABHD6, NPC1L1, SFXN3, LPIN3, TAPBPL, UGT2B17, PHGR1, HTATIP2, VILL, KRT8, SLC35D2, IGHV3-73, CLDN15, OLFM4, PCSK5, IL7, SLC26A3, HECTD3, GUCY2C, NEO1, BAIAP2L2, CARD10, PLA2G2C, TUBAL3, TKFC,
KDM4A, HSD17B2, GBP3, ABCG2, NPY4R, CXADR, SLC44A4, ACSL5, FERMT1, DAB1, SLC25A24, TMIGD1, ACADS, CMPK1, KIAA2013, MBOAT1, IL17RE, HEPH, SULT1A4, DNPEP, SLC51A, TMEM41A, URAD, C11orf24, CASP6,
SEC16B, TFF3, B3GNT7, JCHAIN, HSD17B11, EPS8L3, MVP, F2RL1, GOLM1, MOV10, LUZP1, SLC13A2, MUC3A, TRIM31, PRELID2, PDSS1, NTSR1, FOXF2, PRELID3B, LIMA1, NOS2, ACKR4, OSBPL7, IHH, MTTP,
RHPN2, TMEM54, ANKS4B, ARHGEF16, IGSF9, CD164, TMEM177, NRARP, EPHB2, UGT1A10, REP15, KLC4, MIER3, PANK3, TSPAN11, PLEK2, KCNE3, NHSL1, ADAMDEC1, CCL15, TRPM5, LGALS3, GK5, TRIM15, ENTPD7,
SMPDL3A, MTMR11, MFSD8, PARP4, PLS1, HEPACAM2, MST1R, PPP1R14D, ENTPD8, SIPA1L3, LGALS4, HEBP1, SLC51B, TSPAN8, AKR1C3, LPCAT3, TRPM6, ASAH2B, TM4SF5, GUCA2A, STARD4, AGR3, PLAAT2, MICALL2, CES3,
RNF128, VIPR1, TM4SF4, PRR15, EPCAM, BPNT1, TMEM82, NKX6-3, HNF4A, ABCG8, ITPR3, CCL13, MON1B, GCNT3, BMP3, MAB21L2, CLRN3, CLCA1, B3GALT5, DNMBP, GCNT4, PRAC2, ADA, EFNA2, GALNT8,
FOLH1, RGMB, NPY4R2, VWA5A, CFL1, ONECUT2, ASCL2, PYY, TPH1, CERS6, FAR2, GNG12, CBLC, CYP2S1, ETV7, SLC25A20, FAM3C, PEX26, GUCA2B, GOLIM4, DSG2, CD2AP, ATP2C2, CMIP, FXYD3,
FHIP1B, PI4K2B, FGFR4, SLC36A1, SLX1B, GPR39, NAGS, KRT20, FZD5, DENND4C, PDE9A, SMIM31, CHRNA7, SMIM28, SACK1E, ACSF3, HOXD12, OR2A7, MUC2, EDEM3, REG4, MUC13, GPA33, DPP4, PTPN9,
MAOA, SLC39A4, AKR7L, TRPV3, TREH, ANO10, IGHA2, MOGAT2, SULT1B1, SLC26A6, ITLN1, GRAMD4, CLDN23, HHLA2, SLC10A2, DOK4, CYP4F12, AP1AR, SLC12A2, RXFP4, MOGAT3, TPSG1, BEST2, PRAP1, GSDMB,
LY75-CD302, SELENBP1
